# Ovarian Gonadoblastoma

Organism: Homo sapiens
Source: Harmonizome dataset DisGeNET Gene-Disease Associations
Set type: disease
Association: gene-disease associations curated from genetic association studies
Measurement: genetic association by data aggregation from genome-wide association and other genetic association studies

Genes (11):
DMRT3, GATA4, MAP3K1, NR0B1, NR5A1, SOX9, SRY, VAMP7, WT1, WWOX, ZFPM2

Link: https://www.disgenet.org/browser/0/1/0/C1518716
